# protein propionyltransferase activity

Organism: Rattus norvegicus
Source: Gene Ontology annotations
Aspect: molecular function
Evidence codes: IEA electronic annotation; ISO sequence orthology; ISS sequence or structural similarity

Catalysis of the reaction: propionyl-CoA + lysine in peptide = CoA + N-propionyl-lysine-peptide.

Genes annotated directly (2):
- Ep300 (EP300 lysine acetyltransferase): enables, ISO
- Kat8 (lysine acetyltransferase 8): enables, ISS; IEA; ISO

Identifier: GO:0061920
Parent terms: is a acyltransferase activity, transferring groups other than amino-acyl groups
